Cell type: Myeloid cell, Skin, Melanoma
Species: Mus musculus
Database: CellMarker 2.0
Cell Ontology: CL:0000763
Papers: Midkine rewires the melanoma microenvironment toward a tolerogenic and immune-resistant state. Nature medicine 2020 (PMID 33077955)
Tissue: Skin
Condition: Melanoma

Marker genes (1):
- Arg1 (arginase, liver): experiment (PMID 33077955)
